Organism: Homo sapiens
Source: Enrichr library ARCHS4 TFs Coexp
Set type: genes whose expression correlates most with the named gene across public RNA-seq samples
Resource: http://amp.pharm.mssm.edu/archs4

Genes (299):
KCNB1, PHF3, MYEF2, FAM171B, DTWD2, XPR1, ANKRD36, SUGP2, DPYSL2, ADCY6, PRRC2C, WDPCP, CADPS, NOPCHAP1, NFIB, CROCCP3, RP11-1267H10.2, LRP6, TAOK1, ZNF37BP, SPEN, AKAP9, FAM193A, STK33, IGF1R,
FARP1, CDC42BPA, ANKRD20A19P, TBC1D24, SON, B3GAT1, NRXN1, NFASC, LINC02898, DHX36, AL023806.1, GSE1, RGPD5, MTCL2, SEZ6L, BLOC1S6, RANBP17, BAZ2A, ZNG1E, NUMA1, ADD2, CCDC169, SHPRH, BCL9, FGF13,
SMG1, PCDHA4, ZNF814, INTU, RP11-1023L17.1, KIF21A, PPP1R9A, ASH1L, NBEA, AMER2, BCLAF3, NSD3, SRGAP2B, ZNF382, INTS3, AUTS2, ARL10, N4BP2L2, IQCN, CDKL5, WASH5P, ZNF286B, INO80D, AFF3, FAM228B,
SFT2D2, RP11-749H20.3, GPATCH8, OGT, ZNF471, PTPRD, TNRC6B, AAK1, FRK, AKT3, AC024560.3, CFAP20DC, TUB, KIAA1328, LIPI, MPDZ, SHISA9, NXNL2, BRAF, TP53BP1, RP11-212F11.1, MKLN1, CHD7, FSIP2, CHD9,
SHANK2, TCF4, AGO1, CEP126, AP3B2, TBL1XR1, ZBTB37, ZNF445, ZNF609, ADAR, NPM1P14, FAM241A, ENOSF1, ARHGAP21, UNC80, PUS7L, BACE1, MLLT10, WTIP, KCNC4, ASB3, MAP2, ANKRD10, NR2C2, BSND,
NPEPPS, USP49, ATN1, MACF1, ATXN3, ZNF704, MARCHF6, TLK1, FOXP2, ZC3H11D, AGAP1, EIF4G3, RALGAPA1, ABI2, SETD5, VPS13B, ZNG1B, ZNG1A, ARID1A, KANSL1, SARM1, HFM1, DLG5, QSER1, TNKS,
BAZ2B, ARID1B, ARFGEF3, PLXNA3, GPR22, SRCAP, GOLGA2P5, ZC3H11A, TCF23, CCDC125, HECTD4, ADAM32, ZNF532, TNRC6A, MAP1B, ZNF608, SYNE2, AKR1B15, GADL1, PEG3, CELSR2, VANGL2, POU2F1, ANKRD36C, EPB41L4A,
KIAA1549, KAT6B, WNK2, CTC-421K24.1, REV3L, CREBBP, PLET1, GPR137C, NFIA, RP11-455G16.1, CECR7, MICAL3, SZT2, NAV1, CLN5, NCOA6, ADNP, ZNF37A, KMT2A, CNTNAP2, DMTF1, MAGI1, POLR2J3, BPTF, ZKSCAN1,
PRPF3, NDST3, CHD2, STARD9, RERE, UBR5, ATOSA, RP11-124L9.2, TIAL1, CEP95, WNK1, EP300, ETNK1, MGA, KAT6A, MCF2L, PRDM2, RP11-286N22.8, HUWE1, NAV3, AFDN, TTC3, KMT2C, RP11-536C10.3, SLCO1A2,
PEAK1, OTUD3, RIMBP2, ASB4, RGPD6, SMAD2, ZNF91, RBM6, TRRAP, CDON, MDM4, HP1BP3, CPLANE1, SETBP1, GATAD2B, AGO2, HERC2, INTS6, ZNF462, TMC2, MMS22L, DDX17, MIPOL1, NUDT3, SRRM2,
DCAF16, ZNG1F, CFAP69, UBN2, PHC3, GABRB3, NPIPA1, TULP4, KALRN, CCDC14, SFPQ, RPAP2, PTBP2, LIN28B, RP11-109N23.5, EPM2AIP1, BMPR2, PUM2, NPAP1, RPRD2, ZCCHC14, ADAMTSL3, POTEC, RUNX1T1, FAM47E,
CELSR3, CEP192, TANC2, NFAT5, KMT2D, TRPM7, TTC7B, SYNGAP1, AC000041.10, CYP46A1, FTO, ASTN2, DYNAP, TRIM2, YLPM1, NEO1, ARL17A, KLHL28, AP002962.1, PRRC2B, TIGD1, NAV2, ZNF562, MORC4

Gene list: POGZ human tf ARCHS4 coexpression
